Organism: Gallus gallus
Source: Gene Ontology annotations
Aspect: molecular function
Evidence codes: IBA biological aspect of ancestor; IDA direct assay; IEA electronic annotation

Genes annotated directly (5):
- TK2: enables, IBA
- DCK2: enables, IDA PMID:27906638; IEA; IBA
- DGUOK: enables, IBA
- ADK: enables, IEA
- DCK: enables, IDA PMID:27906638; IEA

GO term: deoxyadenosine kinase activity
Catalysis of the reaction: 2'-deoxyadenosine + ATP = ADP + dAMP + 2 H+.
Identifier: GO:0004136
Parent terms: is a deoxynucleoside kinase activity
